Curated Gene Ontology annotations of one organism
Evidence codes: IDA direct assay; IMP mutant phenotype

nodulation (biological process, GO:0009877)
- Q9FVC2 (Apyrase GS52): involved in, IMP PMID:21346172

Golgi membrane (cellular component, GO:0000139)
- Q9FVC3 (Apyrase GS50): part of, IDA PMID:11043467

plasma membrane (cellular component, GO:0005886)
- APK (non-specific serine/threonine protein kinase): part of, IDA PMID:22439004
- Q9FVC2: part of, IDA PMID:11043467
- CBRLK (non-specific serine/threonine protein kinase): part of, IDA PMID:20400529

CTPase activity (molecular function, GO:0043273)
- Q9FVC2: enables, IDA PMID:21346172

nucleoside diphosphate phosphatase activity (molecular function, GO:0017110)
- Q9FVC2: enables, IDA PMID:21346172

protein kinase activity (molecular function, GO:0004672)
- APK: enables, IDA PMID:22439004

Organism: Glycine soja
